CCT7
Homo sapiens, miEAA, miRTarBase mature

microRNAs (22):
hsa-miR-4712-5p, hsa-miR-3127-3p, hsa-miR-6508-3p, hsa-miR-5197-3p, hsa-miR-505-3p, hsa-miR-6756-3p, hsa-miR-92a-3p, hsa-miR-4481, hsa-miR-4726-5p, hsa-miR-23b-3p, hsa-miR-877-3p, hsa-miR-26b-5p, hsa-miR-4640-5p, hsa-miR-4745-5p, hsa-miR-598-3p, hsa-miR-4693-3p, hsa-miR-5195-5p, hsa-miR-615-3p, hsa-miR-4275, hsa-miR-3925-3p, hsa-miR-770-5p, hsa-miR-1260b
